# establishment of epithelial cell apical/basal polarity (GO:0045198)

Organism: Mus musculus
Source: miEAA, GO Annotations indirect mature

microRNAs (20):
- mmu-miR-377-3p
- mmu-miR-31-5p
- mmu-miR-425-5p
- mmu-miR-1192
- mmu-miR-362-5p
- mmu-miR-133a-3p
- mmu-miR-330-5p
- mmu-miR-495-3p
- mmu-miR-7b-5p
- mmu-miR-301b-3p
- mmu-miR-155-5p
- mmu-miR-146a-5p
- mmu-miR-215-5p
- mmu-miR-1902
- mmu-miR-1839-3p
- mmu-miR-340-5p
- mmu-miR-124-3p
- mmu-miR-1a-3p
- mmu-miR-192-5p
- mmu-miR-26a-5p
